UGUCAGC
Gallus gallus, miEAA, miRBase Seed family mature

microRNAs (2):
- gga-miR-1679
- gga-miR-6575-5p
